Transcription factor: NANOGNB (NANOG neighbor homeobox)
Species: Homo sapiens
Database: ChEA3 tissue library, prostate
Content: genes co-expressed with the factor in samples of this tissue

Co-expressed genes (300):
RPL7AP60, HNRNPA1P5, SNRPGP18, EGLN3P1, RPL21P5, HMGB3P4, SIX6, RP11-545M17.2, MFAP1P1, PHB1P13, PRH2, BTG1P1, NANOGNBP2, RP11-1012A1.10, CTD-2017C7.3, RP11-680L20.1, PTGDR, HMGB1P14, RP11-123C21.3, RP11-474L23.3, RP11-56B16.1, RP11-123C21.2, RP11-511H9.3, RPL32P26, RP11-211A18.2,
RP11-295B17.6, TECTA, HNRNPA1P34, RP11-75L1.2, CTD-2540L5.9, RP11-1006G14.5, RP11-5N19.3, RP11-120K18.3, LRRC74A, SRMP2, RP11-46I1.2, GPR84, GLIPR1L1, RP11-673D15.8, UBL5P4, RP11-407N8.4, RBMS2P1, RPS19P3, HNRNPA1P45, RP11-801G16.2, RPSAP51, RP11-155N3.4, RP11-340C20.3, RP11-793H13.12, OR5BJ1P,
KRR1P1, TAS2R15P, RPL27P12, ARF1P2, RP11-350D17.3, KDM4E, MAB21L1, PLET1, CACNA2D4, BLZF2P, PTPN2P1, CYCSP2, RP11-433P17.1, RP11-278C7.1, KLRB1, RP11-611O2.6, RP11-266L9.6, RNF113B, RP11-452D12.1, ST6GALNAC4P1, CYCSP38, TAS2R19, SNRPGP14, RP11-697E2.9, RP11-330L19.2,
RP11-69H7.4, PCNPP1, FAM204CP, RP11-2H8.4, ASB9P1, RP11-263K4.1, AP000925.2, TAS2R50, CTF2P, RP11-562A8.1, RP11-277P12.6, RP5-1163L11.2, RPL7AP2, RP11-295D4.7, RP11-17E4.1, KNOP1P2, RP5-867C24.1, RP11-693N9.2, ARPC3P1, RPS20P31, MTND5P33, DDI1, POM121L13P, RP11-589M4.4, RP11-428I12.1,
RP11-408I18.9, RPL17P40, HSP90AB4P, RP11-349G13.3, HNRNPA1P50, PPP1R26P1, RP11-677M14.6, RP11-56H7.2, RP11-1006G14.3, RP11-173A8.2, RP11-708L7.7, CLEC12A, RP11-210N13.1, NDUFB8P1, GAPDHP61, HNRNPMP1, RP11-536C10.1, BOLA3P1, CTD-2313J17.3, POLR3DP1, FAM186B, DTX1, DPRXP3, TPSG1, CLECL1,
SCML2P2, TRAV19, PPIAP6, HMGN1P24, HNRNPA1P29, DNM1P34, GPRC5D, SCGB1C1, ATP5PBP5, RP1-196A12.1, NANOGP8, RP11-673D15.9, RP11-1084A12.1, NDUFA9P1, UBE2CP1, RP11-212D19.5, RPL35AP31, RP4-631H13.5, TRAJ52, POLR2KP1, OR11H4, ANO2, GOLGA8Q, RP13-672B3.5, RP11-64K10.1,
RP11-59H7.1, RPS20P33, ZNF75BP, HTR1DP1, TRAJ29, AC124312.1, ACRBP, RP11-1029F8.1, PROX2, TRAJ26, GZMH, HSPE1P18, RP11-813P10.1, RBM17P4, RP11-175G14.2, EEF1A1P3, DMAC1P1, RP11-567O18.1, TRAJ3, RP11-86K22.1, RP11-185O21.1, GOLGA8K, RPL21P1, RP1-261D10.1, ZMYND19P1,
RP11-8L18.3, RP11-1110J8.1, EIF5A2P1, RP11-956A19.1, RP11-326L17.1, RP11-172C16.5, RP11-665C16.1, NRBF2P5, RP4-687K1.2, RP11-359M6.2, RPS26P52, SLC9A7P1, GOLGA8IP, C12orf71, KRT19P4, OR2AJ1, RP11-71C5.2, DDX18P1, CAP2P1, TVP23CP2, RPL13P4, MARK3P1, RP11-253I19.4, RP11-54J7.2, ATP5PBP1,
RP11-697N18.2, HNRNPA3P11, RP3-419C19.2, CTD-2014B16.1, RPS3AP42, AC110602.1, GOLGA8VP, RP11-145A3.4, DSCAML1, COX4I1P1, MZT1P1, RLIMP1, MRPL57P8, MMP21, RP4-816N1.8, RPS26P56, RP11-627K11.3, RP11-129B9.2, RP11-266L9.3, SHLD2P2, WBP1LP7, TRAV8-6, RP11-798G7.4, RP11-108M11.3, RP11-47G11.2,
BANF1P1, RP11-19J5.1, TRAJ22, RPL21P8, RP11-393I23.3, TNFRSF17, TRAV12-3, NANOGP4, RPL18P10, IGHVII-74-1, RP11-438N5.2, RP11-2A1.1, NDUFB11P1, RP11-123C21.1, RPL21P136, RP11-1042B17.4, RP11-478C6.4, HDC, RP11-23J18.1, ACTR3BP4, ADAMTS7P3, CYCSP29, RPL30P11, SLC35E1P1, RP11-109M19.4,
AP000647.3, TSHR, RPL21P109, TAS2R46, RP11-647O20.1, RP11-288K12.1, CLEC1B, RP11-1167A19.6, KRT17P8, OR56B3P, RP11-388E23.3, RP11-320L11.2, PTTG1P1, RP11-436M15.1, NDUFA3P2, CTAGE3P, KIRREL3, OR10AD1, RYKP1, FAM181A, RP11-119F7.6, RP11-820K3.4, CILP, C16orf90, AP000654.5,
TRAV4, RP11-677N16.1, PSMA3P1, RP11-1042B17.2, IFIT1B, CMTM5, DHRS4L1, RPL23AP70, RP11-843B15.3, TRAJ6, RP11-274J7.3, TEX22, OR6L2P, RP11-1094M14.8, RP11-484D2.3, RP11-351N4.4, TBX5, NANOGP7, RP3-521E19.3, PRB4, DPPA5P4, TRAJ48, ADAMTS7P1, METTL21C, ELOBP4
